Organism: Homo sapiens
Source: DSigDB
Evidence: PubChem bioassay activity

Targets (7):
- CYP1A2 (cytochrome P450 family 1 subfamily A member 2)
- CYP2C19 (cytochrome P450 family 2 subfamily C member 19): Potency 5.0119 uM
- CYP2D6 (cytochrome P450 family 2 subfamily D member 6 (gene/pseudogene)): Potency 0.1995 uM
- CYP3A4 (cytochrome P450 family 3 subfamily A member 4): Potency 0.631 uM
- GPR183 (G protein-coupled receptor 183)
- IL1B (interleukin 1 beta)
- LYPLA2 (lysophospholipase 2)

Compound: fipexide
